Organism: Homo sapiens
Source: Rat Genome Database disease ontology annotations
Evidence codes: IEP expression pattern

Genes annotated directly (1):
- EDN1 (endothelin 1): IEP PMID:15336804

Disease: Slow Coronary Flow
A condition described by the presence of an unexplained delay in the progression of intracoronary contrast during angiography.
Identifier: DOID:9008848
Parent terms: is a Signs and Symptoms
